Organism: Homo sapiens
Source: Harmonizome dataset HMDB Metabolites of Enzymes
Set type: metabolite
Association: protein-metabolite associations by manual literature curation
Measurement: association by literature curation

Genes (1):
- HRH1 (histamine receptor H1)

Gene list: Dimenhydrinate
The diphenhydramine salt of 8-chlorotheophylline. Its effects are similar to those of diphenhydramine, but it is less potent. It was thought that by combining the antiemetic effects of diphenhydramine with the mild stimulant effects of 8-chlorotheophyline, the extreme drowsiness induced by the former would be mitigated. However, the sedation caused by diphenhydramine is considerably stronger than the stimulation caused by 8-chlorotheophylline. Dimenhydrinate is used mainly as an antiemetic in the prevention and treatment of motion sickness. (Chemical Entities of Biological Interest Ontology, CHEBI_4604)
Link: http://www.hmdb.ca/metabolites/HMDB15120
